competitive fitness: decreased (part 23 of 27)
Saccharomyces cerevisiae S288C, Saccharomyces Genome Database phenotype annotations

The ability of a mutant strain to grow or survive under conditions of direct competition with wild type or other mutants.

Child terms with annotated genes: competitive fitness: decreased (ethanol) (1102); competitive fitness: decreased (nystatin) (126); competitive fitness: decreased (sodium chloride) (94); competitive fitness: decreased (galactose) (20); competitive fitness: decreased (glucitol) (15)

Genes whose perturbation gives this phenotype, continued:
- UBI4: null, competitive growth, minimal medium, Relative fitness score: 0.986 PMID:18622397; null, homozygous diploid, competitive growth, YPD PMID:23103169; null, homozygous diploid, competitive growth, rich medium (YPD) w/6% ethanol (ETH) PMID:23103169; 2 more
- UBP1: null, competitive growth, minimal medium, Relative fitness score: 0.965 PMID:18622397; overexpression, competitive growth, decreased abundance within the barFLEX overexpression collection arrayed after 20 generations of poo PMID:23050238
- UBP11 (ubiquitin-specific protease UBP11): null, competitive growth, minimal medium, Relative fitness score: 0.963 PMID:18622397; overexpression, competitive growth, decreased abundance within the barFLEX overexpression collection arrayed after 20 generations of poo PMID:23050238
- UBP12: null, homozygous diploid, competitive growth, rich medium (YPD) w/6% ethanol (ETH) PMID:23103169; null, homozygous diploid, competitive growth, synthetic oak exudate medium (OAK) PMID:23103169
- UBP13: null, systematic mutation set, alkaline conditions (pH 8) PMID:12140549; null, systematic mutation set, synthetic medium (synthetic complete - lys medium) PMID:12140549; null, systematic mutation set, synthetic medium (synthetic complete - trp medium) PMID:12140549; 6 more
- UBP14: null, competitive growth, minimal medium, Relative fitness score: 0.969 PMID:18622397; null, homozygous diploid, competitive growth, synthetic oak exudate medium (OAK) PMID:23103169
- UBP15: null, systematic mutation set, synthetic medium (synthetic complete - trp medium) PMID:12140549; null, competitive growth, minimal medium, Relative fitness score: 0.912 PMID:18622397; null, homozygous diploid, competitive growth, conditions that mimic Phase I of a batch fermentation (equiv PMID:24040173
- UBP16: null, homozygous diploid, competitive growth, synthetic oak exudate medium (OAK) PMID:23103169
- UBP2: null, homozygous diploid, competitive growth, rich medium (YPD) w/6% ethanol (ETH) PMID:23103169; null, homozygous diploid, competitive growth, synthetic oak exudate medium (OAK) PMID:23103169
- UBP3: null, systematic mutation set, alkaline conditions (pH 8) PMID:12140549; null, homozygous diploid, competitive growth, YPD, Relative fitness score: 0.924 PMID:15716499; null, homozygous diploid, competitive growth, YPD (16 h) PMID:16738548; 5 more
- UBP5: null, competitive growth, minimal medium, Relative fitness score: 0.997 PMID:18622397
- UBP6: null, competitive growth, minimal medium, Relative fitness score: 0.964 PMID:18622397; null, homozygous diploid, competitive growth, YPD PMID:23103169; null, homozygous diploid, competitive growth, synthetic complete medium (SC) PMID:23103169; 1 more
- UBP7: null, competitive growth, minimal medium, Relative fitness score: 0.992 PMID:18622397; null, homozygous diploid, competitive growth, glycerol medium (YPG) PMID:23103169
- UBP8: null, homozygous diploid, competitive growth, YPD, Relative fitness score: 0.971 PMID:15716499; null, competitive growth, minimal medium, Relative fitness score: 0.956 PMID:18622397; null, homozygous diploid, competitive growth, synthetic complete medium (SC) PMID:23103169
- UBP9: null, homozygous diploid, competitive growth, conditions that mimic Phase II of a batch fermentation (equi PMID:24040173
- UBR1: null, systematic mutation set, synthetic medium (synthetic complete - trp medium) PMID:12140549; null, homozygous diploid, competitive growth, glycerol medium (YPG) PMID:23103169; null, homozygous diploid, competitive growth, rich medium (YPD) w/6% ethanol (ETH) PMID:23103169; 2 more
- UBR2: null, homozygous diploid, competitive growth, glycerol medium (YPG) PMID:23103169; null, homozygous diploid, competitive growth, synthetic complete medium (SC) PMID:23103169
- UBS1: null, competitive growth, minimal medium, Relative fitness score: 0.977 PMID:18622397
- UBX2: null, systematic mutation set, alkaline conditions (pH 8) PMID:12140549; null, systematic mutation set, synthetic medium (minimal +his/leu/ura medium) PMID:12140549; null, competitive growth, minimal medium, Relative fitness score: 0.901 PMID:18622397; 5 more
- UBX4: null, competitive growth, minimal medium, Relative fitness score: 0.958 PMID:18622397
- UBX5: null, competitive growth, minimal medium, Relative fitness score: 0.997 PMID:18622397; null, homozygous diploid, competitive growth, YPD PMID:23103169; null, homozygous diploid, competitive growth, conditions that mimic Phase II of a batch fermentation (equi PMID:24040173
- UBX7: overexpression, competitive growth, decreased abundance within the barFLEX overexpression collection arrayed after 20 generations of poo PMID:23050238
- UFD2: null, competitive growth, minimal medium, Relative fitness score: 0.935 PMID:18622397; null, homozygous diploid, competitive growth, synthetic oak exudate medium (OAK) PMID:23103169
- UFD4: null, homozygous diploid, competitive growth, YPD PMID:23103169; null, homozygous diploid, competitive growth, conditions that mimic Phase I of a batch fermentation (equiv PMID:24040173; null, homozygous diploid, competitive growth, conditions that mimic Phase II of a batch fermentation (equi PMID:24040173
- UFO1: null, homozygous diploid, competitive growth, YPD PMID:23103169; null, homozygous diploid, competitive growth, rich medium (YPD) w/6% ethanol (ETH) PMID:23103169
- UGA1 (4-aminobutyrate transaminase): null, competitive growth, minimal medium, Relative fitness score: 0.959 PMID:18622397; overexpression, competitive growth, decreased abundance within the barFLEX overexpression collection arrayed after 20 generations of poo PMID:23050238
- UGA2: null, competitive growth, minimal medium, Relative fitness score: 0.965 PMID:18622397; null, homozygous diploid, competitive growth, synthetic oak exudate medium (OAK) PMID:23103169
- UGA3: null, competitive growth, minimal medium, Relative fitness score: 0.995 PMID:18622397
- UGA4: null, systematic mutation set, synthetic medium (synthetic complete - thr medium) PMID:12140549
- UGO1: overexpression, competitive growth, decreased abundance within the barFLEX overexpression collection arrayed after 20 generations of poo PMID:23050238
- UGP1: reduction of function, competitive growth, minimal medium, Relative fitness score: 0.998 PMID:18622397
- UIP3: null, homozygous diploid, competitive growth, glycerol medium (YPG) PMID:23103169
- ULA1: null, homozygous diploid, competitive growth, YPD PMID:23103169
- ULI1: null, competitive growth, minimal medium, Relative fitness score: 0.992 PMID:18622397
- ULP1: reduction of function, competitive growth, minimal medium, Relative fitness score: 0.980 PMID:18622397
- ULP2: reduction of function, competitive growth, minimal medium, Relative fitness score: 0.987 PMID:18622397; overexpression, competitive growth, decreased abundance within the barFLEX overexpression collection arrayed after 20 generations of poo PMID:23050238
- ULS1: null, competitive growth, minimal medium, Relative fitness score: 0.959 PMID:18622397; null, homozygous diploid, competitive growth, synthetic complete medium (SC) PMID:23103169; null, homozygous diploid, competitive growth, synthetic oak exudate medium (OAK) PMID:23103169
- UME1: null, homozygous diploid, competitive growth, glycerol medium (YPG) PMID:23103169; null, homozygous diploid, competitive growth, rich medium (YPD) w/6% ethanol (ETH) PMID:23103169
- UME6: null, homozygous diploid, competitive growth, YPD, Relative fitness score: 0.915 PMID:15716499; null, competitive growth, minimal medium, Relative fitness score: 0.786 PMID:18622397; null, homozygous diploid, competitive growth, YPD PMID:23103169; 4 more
- UMP1: null, heterozygous diploid, competitive growth, YPD, Relative fitness score: 0.958 PMID:15716499; null, homozygous diploid, competitive growth, YPD, Relative fitness score: 0.886 PMID:15716499; null, homozygous diploid, competitive growth, YPD PMID:23103169; 4 more
- UNG1: null, competitive growth, minimal medium, Relative fitness score: 0.998 PMID:18622397; null, homozygous diploid, competitive growth, synthetic oak exudate medium (OAK) PMID:23103169
- UPA1: null, competitive growth, minimal medium, Relative fitness score: 0.977 PMID:18622397; null, homozygous diploid, competitive growth, rich medium (YPD) w/6% ethanol (ETH) PMID:23103169
- UPA2: null, competitive growth, minimal medium, Relative fitness score: 0.979 PMID:18622397; null, homozygous diploid, competitive growth, rich medium (YPD) w/6% ethanol (ETH) PMID:23103169
- UPC2: null, competitive growth, minimal medium, Relative fitness score: 0.992 PMID:18622397
- UPF3: null, competitive growth, minimal medium, Relative fitness score: 0.943 PMID:18622397; null, homozygous diploid, competitive growth, synthetic oak exudate medium (OAK) PMID:23103169
- UPS1: null, homozygous diploid, competitive growth, YPD, Relative fitness score: 0.845 PMID:15716499; null, homozygous diploid, competitive growth, YPD (16 h) PMID:16738548; null, competitive growth, minimal medium, Relative fitness score: 0.843 PMID:18622397; 2 more
- UPS2: null, competitive growth, minimal medium, Relative fitness score: 0.984 PMID:18622397; null, homozygous diploid, competitive growth, glycerol medium (YPG) PMID:23103169; null, homozygous diploid, competitive growth, rich medium (YPD) w/6% ethanol (ETH) PMID:23103169; 1 more
- URA1: null, homozygous diploid, competitive growth, YPD PMID:23103169; null, homozygous diploid, competitive growth, glycerol medium (YPG) PMID:23103169; null, homozygous diploid, competitive growth, rich medium (YPD) w/6% ethanol (ETH) PMID:23103169; 2 more
- URA2: null, homozygous diploid, competitive growth, synthetic oak exudate medium (OAK) PMID:23103169
- URA4: null, homozygous diploid, competitive growth, YPD PMID:23103169; null, homozygous diploid, competitive growth, rich medium (YPD) w/6% ethanol (ETH) PMID:23103169; null, homozygous diploid, competitive growth, synthetic complete medium (SC) PMID:23103169; 2 more
- URA5: null, competitive growth, minimal medium, Relative fitness score: 0.93 PMID:18622397; null, homozygous diploid, competitive growth, YPD PMID:23103169; null, homozygous diploid, competitive growth, glycerol medium (YPG) PMID:23103169; 1 more
- URA7: null, homozygous diploid, competitive growth, YPD, Relative fitness score: 0.873 PMID:15716499; null, homozygous diploid, competitive growth, YPD (16 h) PMID:16738548; null, competitive growth, minimal medium, Relative fitness score: 0.929 PMID:18622397; 5 more
- URB1: reduction of function, competitive growth, minimal medium, Relative fitness score: 0.999 PMID:18622397; overexpression, competitive growth, decreased abundance within the barFLEX overexpression collection arrayed after 20 generations of poo PMID:23050238
- URC2: null, competitive growth, minimal medium, Relative fitness score: 0.979 PMID:18622397
- URE2: null, systematic mutation set, alkaline conditions (pH 8) PMID:12140549; null, homozygous diploid, competitive growth, YPD, Relative fitness score: 0.862 PMID:15716499; null, homozygous diploid, competitive growth, YPD (16 h) PMID:16738548; 6 more
- URM1: null, homozygous diploid, competitive growth, YPD, Relative fitness score: 0.892 PMID:15716499; null, competitive growth, minimal medium, Relative fitness score: 0.808 PMID:18622397
- URN1: null, competitive growth, minimal medium, Relative fitness score: 0.99 PMID:18622397; null, homozygous diploid, competitive growth, glycerol medium (YPG) PMID:23103169
- USB1: reduction of function, competitive growth, minimal medium, Relative fitness score: 0.996 PMID:18622397
- USE1: reduction of function, competitive growth, minimal medium, Relative fitness score: 0.998 PMID:18622397
- USV1: null, homozygous diploid, competitive growth, glycerol medium (YPG) PMID:23103169; null, homozygous diploid, competitive growth, synthetic complete medium (SC) PMID:23103169; null, homozygous diploid, competitive growth, conditions that mimic Phase II of a batch fermentation (equi PMID:24040173
- UTH1: null, competitive growth, minimal medium, Relative fitness score: 0.944 PMID:18622397; null, homozygous diploid, competitive growth, glycerol medium (YPG) PMID:23103169; null, homozygous diploid, competitive growth, synthetic complete medium (SC) PMID:23103169
- UTP13: null, heterozygous diploid, competitive growth, YPD, Relative fitness score: 0.958 PMID:15716499; reduction of function, competitive growth, minimal medium, Relative fitness score: 0.986 PMID:18622397
- UTP14: null, heterozygous diploid, competitive growth, YPD, Relative fitness score: 0.97 PMID:15716499
- UTP15: null, heterozygous diploid, competitive growth, YPD, Relative fitness score: 0.961 PMID:15716499
- UTP22 (rRNA-processing protein UTP22): reduction of function, competitive growth, minimal medium, Relative fitness score: 0.991 PMID:18622397
- UTP23: reduction of function, competitive growth, minimal medium, Relative fitness score: 0.995 PMID:18622397; overexpression, competitive growth, decreased abundance within the barFLEX overexpression collection arrayed after 20 generations of poo PMID:23050238
- UTP30: null, competitive growth, minimal medium, Relative fitness score: 0.95 PMID:18622397
- UTP4: null, heterozygous diploid, competitive growth, YPD, Relative fitness score: 0.955 PMID:15716499
- UTP5: reduction of function, competitive growth, minimal medium, Relative fitness score: 0.991 PMID:18622397
- UTP6: null, heterozygous diploid, competitive growth, YPD, Relative fitness score: 0.944 PMID:15716499
- UTP9: null, heterozygous diploid, competitive growth, YPD, Relative fitness score: 0.94 PMID:15716499
- UTR1: null, homozygous diploid, competitive growth, glycerol medium (YPG) PMID:23103169; null, homozygous diploid, competitive growth, synthetic complete medium (SC) PMID:23103169
- UTR4: null, competitive growth, minimal medium, Relative fitness score: 0.972 PMID:18622397; null, homozygous diploid, competitive growth, synthetic complete medium (SC) PMID:23103169
- UTR5: null, heterozygous diploid, competitive growth, YPD, Relative fitness score: 0.971 PMID:15716499
- VAB2: null, competitive growth, minimal medium, Relative fitness score: 0.977 PMID:18622397; null, homozygous diploid, competitive growth, synthetic oak exudate medium (OAK) PMID:23103169
- VAC14: null, homozygous diploid, competitive growth, YPD, Relative fitness score: 0.898 PMID:15716499; null, competitive growth, minimal medium, Relative fitness score: 0.898 PMID:18622397; null, homozygous diploid, competitive growth, YPD PMID:23103169; 3 more
- VAC17: null, competitive growth, minimal medium, Relative fitness score: 0.846 PMID:18622397; null, homozygous diploid, competitive growth, YPD PMID:23103169; null, homozygous diploid, competitive growth, rich medium (YPD) w/6% ethanol (ETH) PMID:23103169
- VAC7: null, homozygous diploid, competitive growth, YPD, Relative fitness score: 0.847 PMID:15716499; null, competitive growth, minimal medium, Relative fitness score: 0.985 PMID:18622397; null, homozygous diploid, competitive growth, glycerol medium (YPG) PMID:23103169; 1 more
- VAC8: null, homozygous diploid, competitive growth, YPD, Relative fitness score: 0.918 PMID:15716499; null, homozygous diploid, competitive growth, YPD (16 h) PMID:16738548; null, competitive growth, minimal medium, Relative fitness score: 0.812 PMID:18622397; 5 more
- VAM10: null, systematic mutation set, synthetic medium (minimal +his/leu/ura medium) PMID:12140549; null, competitive growth, minimal medium, Relative fitness score: 0.789 PMID:18622397; null, homozygous diploid, competitive growth, YPD PMID:23103169; 3 more
- VAM3: null, homozygous diploid, competitive growth, YPD, Relative fitness score: 0.901 PMID:15716499; null, homozygous diploid, competitive growth, YPD (16 h) PMID:16738548; null, competitive growth, minimal medium, Relative fitness score: 0.719 PMID:18622397; 5 more
- VAM6: null, homozygous diploid, competitive growth, YPD, Relative fitness score: 0.945 PMID:15716499; null, competitive growth, minimal medium, Relative fitness score: 0.98 PMID:18622397; overexpression, competitive growth, decreased abundance within the barFLEX overexpression collection arrayed after 20 generations of poo PMID:23050238; 4 more
- VAM7: null, homozygous diploid, competitive growth, YPD, Relative fitness score: 0.954 PMID:15716499; null, competitive growth, minimal medium, Relative fitness score: 0.718 PMID:18622397; null, homozygous diploid, competitive growth, YPD PMID:23103169; 4 more
- VAN1: null, homozygous diploid, competitive growth, YPD, Relative fitness score: 0.872 PMID:15716499; null, homozygous diploid, competitive growth, YPD PMID:23103169; null, homozygous diploid, competitive growth, glycerol medium (YPG) PMID:23103169; 3 more
- VBA1: null, competitive growth, minimal medium, Relative fitness score: 0.997 PMID:18622397
- VBA3: null, competitive growth, minimal medium, Relative fitness score: 0.999 PMID:18622397
- VBA4: null, competitive growth, minimal medium, Relative fitness score: 0.998 PMID:18622397
- VCX1: null, competitive growth, minimal medium, Relative fitness score: 0.969 PMID:18622397
- VHR1: overexpression, competitive growth, decreased abundance within the barFLEX overexpression collection arrayed after 20 generations of poo PMID:23050238
- VHS1: null, homozygous diploid, competitive growth, glycerol medium (YPG) PMID:23103169
- VHS2: null, systematic mutation set, synthetic medium (synthetic complete - trp medium) PMID:12140549; null, competitive growth, minimal medium, Relative fitness score: 0.983 PMID:18622397; null, homozygous diploid, competitive growth, YPD PMID:23103169; 2 more
- VHS3: null, competitive growth, minimal medium, Relative fitness score: 0.975 PMID:18622397; null, homozygous diploid, competitive growth, glycerol medium (YPG) PMID:23103169; null, homozygous diploid, competitive growth, conditions that mimic Phase I of a batch fermentation (equiv PMID:24040173
- VID22: null, homozygous diploid, competitive growth, YPD, Relative fitness score: 0.859 PMID:15716499; null, competitive growth, minimal medium, Relative fitness score: 0.736 PMID:18622397; null, homozygous diploid, competitive growth, YPD PMID:23103169; 3 more
- VID24: null, competitive growth, minimal medium, Relative fitness score: 0.964 PMID:18622397; null, homozygous diploid, competitive growth, rich medium (YPD) w/6% ethanol (ETH) PMID:23103169
- VID27: null, competitive growth, minimal medium, Relative fitness score: 0.995 PMID:18622397
- VID28: null, homozygous diploid, competitive growth, YPD, Relative fitness score: 0.961 PMID:15716499; null, competitive growth, minimal medium, Relative fitness score: 0.941 PMID:18622397
- VID30: null, competitive growth, minimal medium, Relative fitness score: 0.953 PMID:18622397; null, homozygous diploid, competitive growth, glycerol medium (YPG) PMID:23103169; null, homozygous diploid, competitive growth, rich medium (YPD) w/6% ethanol (ETH) PMID:23103169; 1 more
- VIK1: null, homozygous diploid, competitive growth, YPD, Relative fitness score: 0.943 PMID:15716499; null, homozygous diploid, competitive growth, YPD (16 h) PMID:16738548; null, competitive growth, minimal medium, Relative fitness score: 0.958 PMID:18622397; 6 more
- VIP1: null, competitive growth, minimal medium, Relative fitness score: 0.549 PMID:18622397; null, homozygous diploid, competitive growth, YPD PMID:23103169; null, homozygous diploid, competitive growth, rich medium (YPD) w/6% ethanol (ETH) PMID:23103169; 3 more
- VMA1: null, homozygous diploid, competitive growth, YPD, Relative fitness score: 0.848 PMID:15716499; null, homozygous diploid, competitive growth, YPD PMID:23103169; null, homozygous diploid, competitive growth, glycerol medium (YPG) PMID:23103169; 3 more
- VMA10: null, homozygous diploid, competitive growth, YPD PMID:23103169; null, homozygous diploid, competitive growth, glycerol medium (YPG) PMID:23103169; null, homozygous diploid, competitive growth, rich medium (YPD) w/6% ethanol (ETH) PMID:23103169; 2 more
- VMA11: null, homozygous diploid, competitive growth, YPD, Relative fitness score: 0.851 PMID:15716499; null, homozygous diploid, competitive growth, YPD PMID:23103169; null, homozygous diploid, competitive growth, glycerol medium (YPG) PMID:23103169; 3 more
- VMA13: null, homozygous diploid, competitive growth, YPD, Relative fitness score: 0.859 PMID:15716499; null, homozygous diploid, competitive growth, YPD PMID:23103169; null, homozygous diploid, competitive growth, glycerol medium (YPG) PMID:23103169; 3 more
- VMA16: null, homozygous diploid, competitive growth, YPD, Relative fitness score: 0.839 PMID:15716499; null, homozygous diploid, competitive growth, YPD PMID:23103169; null, homozygous diploid, competitive growth, glycerol medium (YPG) PMID:23103169; 3 more
- VMA2: null, homozygous diploid, competitive growth, YPD, Relative fitness score: 0.944 PMID:15716499; null, homozygous diploid, competitive growth, YPD PMID:23103169; null, homozygous diploid, competitive growth, glycerol medium (YPG) PMID:23103169; 3 more
- VMA21: null, homozygous diploid, competitive growth, YPD, Relative fitness score: 0.92 PMID:15716499; null, competitive growth, minimal medium, Relative fitness score: 0.536 PMID:18622397; null, homozygous diploid, competitive growth, YPD PMID:23103169; 4 more
- VMA22: null, homozygous diploid, competitive growth, YPD PMID:23103169; null, homozygous diploid, competitive growth, glycerol medium (YPG) PMID:23103169; null, homozygous diploid, competitive growth, rich medium (YPD) w/6% ethanol (ETH) PMID:23103169; 2 more
- VMA3 (H(+)-transporting V0 sector ATPase subunit c): null, homozygous diploid, competitive growth, YPD, Relative fitness score: 0.881 PMID:15716499; null, homozygous diploid, competitive growth, YPD PMID:23103169; null, homozygous diploid, competitive growth, glycerol medium (YPG) PMID:23103169; 3 more
- VMA4: null, homozygous diploid, competitive growth, YPD, Relative fitness score: 0.923 PMID:15716499; null, homozygous diploid, competitive growth, YPD PMID:23103169; null, homozygous diploid, competitive growth, glycerol medium (YPG) PMID:23103169; 3 more
- VMA5: null, homozygous diploid, competitive growth, YPD PMID:23103169; null, homozygous diploid, competitive growth, glycerol medium (YPG) PMID:23103169; null, homozygous diploid, competitive growth, rich medium (YPD) w/6% ethanol (ETH) PMID:23103169; 2 more
- VMA6: null, homozygous diploid, competitive growth, YPD, Relative fitness score: 0.909 PMID:15716499; null, homozygous diploid, competitive growth, YPD PMID:23103169; null, homozygous diploid, competitive growth, glycerol medium (YPG) PMID:23103169; 3 more
- VMA7 (H(+)-transporting V1 sector ATPase subunit F): null, homozygous diploid, competitive growth, YPD, Relative fitness score: 0.881 PMID:15716499; null, homozygous diploid, competitive growth, YPD PMID:23103169; null, homozygous diploid, competitive growth, glycerol medium (YPG) PMID:23103169; 3 more
- VMA8: null, homozygous diploid, competitive growth, YPD, Relative fitness score: 0.895 PMID:15716499; null, homozygous diploid, competitive growth, YPD PMID:23103169; null, homozygous diploid, competitive growth, glycerol medium (YPG) PMID:23103169; 3 more
- VMR1: null, competitive growth, minimal medium, Relative fitness score: 0.971 PMID:18622397; null, homozygous diploid, competitive growth, synthetic complete medium (SC) PMID:23103169
- VMS1: null, homozygous diploid, competitive growth, YPD, Relative fitness score: 0.933 PMID:15716499; null, competitive growth, minimal medium, Relative fitness score: 0.944 PMID:18622397; null, homozygous diploid, competitive growth, YPD PMID:23103169; 4 more
- VOA1: null, competitive growth, minimal medium, Relative fitness score: 0.991 PMID:18622397; null, homozygous diploid, competitive growth, synthetic oak exudate medium (OAK) PMID:23103169
- VPH1: null, homozygous diploid, competitive growth, YPD, Relative fitness score: 0.913 PMID:15716499; null, competitive growth, minimal medium, Relative fitness score: 0.947 PMID:18622397; null, homozygous diploid, competitive growth, YPD PMID:23103169; 4 more
- VPH2 (Vph2p): null, homozygous diploid, competitive growth, YPD, Relative fitness score: 0.937 PMID:15716499; null, homozygous diploid, competitive growth, YPD PMID:23103169; null, homozygous diploid, competitive growth, glycerol medium (YPG) PMID:23103169; 3 more
- VPR1: null, competitive growth, minimal medium, Relative fitness score: 0.978 PMID:18622397
- VPS1: null, homozygous diploid, competitive growth, YPD, Relative fitness score: 0.888 PMID:15716499; null, competitive growth, minimal medium, Relative fitness score: 0.927 PMID:18622397
- VPS13: null, competitive growth, minimal medium, Relative fitness score: 0.962 PMID:18622397; null, homozygous diploid, competitive growth, synthetic oak exudate medium (OAK) PMID:23103169
- VPS16: null, homozygous diploid, competitive growth, YPD, Relative fitness score: 0.925 PMID:15716499; null, homozygous diploid, competitive growth, YPD PMID:23103169; null, homozygous diploid, competitive growth, glycerol medium (YPG) PMID:23103169; 3 more
- VPS17: null, systematic mutation set, synthetic medium (minimal +his/leu/ura medium) PMID:12140549; null, competitive growth, minimal medium, Relative fitness score: 0.809 PMID:18622397; null, homozygous diploid, competitive growth, glycerol medium (YPG) PMID:23103169; 2 more
- VPS20: null, homozygous diploid, competitive growth, YPD, Relative fitness score: 0.963 PMID:15716499; null, homozygous diploid, competitive growth, YPD (16 h) PMID:16738548; null, homozygous diploid, competitive growth, glycerol medium (YPG) PMID:23103169; 3 more
- VPS21: null, homozygous diploid, competitive growth, YPD, Relative fitness score: 0.967 PMID:15716499; null, homozygous diploid, competitive growth, YPD (16 h) PMID:16738548; null, competitive growth, minimal medium, Relative fitness score: 0.924 PMID:18622397; 4 more
- VPS24: null, systematic mutation set, synthetic medium (minimal +his/leu/ura medium) PMID:12140549; null, competitive growth, minimal medium, Relative fitness score: 0.669 PMID:18622397; null, homozygous diploid, competitive growth, YPD PMID:23103169; 5 more
- VPS25 (ESCRT-II subunit protein VPS25): null, homozygous diploid, competitive growth, YPD (16 h) PMID:16738548; null, homozygous diploid, competitive growth, YPD PMID:23103169; null, homozygous diploid, competitive growth, glycerol medium (YPG) PMID:23103169; 3 more
- VPS27: null, homozygous diploid, competitive growth, YPD, Relative fitness score: 0.973 PMID:15716499; null, competitive growth, minimal medium, Relative fitness score: 0.755 PMID:18622397; null, homozygous diploid, competitive growth, glycerol medium (YPG) PMID:23103169; 3 more
- VPS28: null, homozygous diploid, competitive growth, YPD PMID:23103169; null, homozygous diploid, competitive growth, glycerol medium (YPG) PMID:23103169; null, homozygous diploid, competitive growth, rich medium (YPD) w/6% ethanol (ETH) PMID:23103169; 2 more
- VPS29: null, competitive growth, minimal medium, Relative fitness score: 0.765 PMID:18622397; null, homozygous diploid, competitive growth, YPD PMID:23103169; null, homozygous diploid, competitive growth, glycerol medium (YPG) PMID:23103169; 3 more
- VPS3 (CORVET complex subunit VPS3): null, homozygous diploid, competitive growth, YPD, Relative fitness score: 0.926 PMID:15716499; null, homozygous diploid, competitive growth, YPD (16 h) PMID:16738548; null, homozygous diploid, competitive growth, YPD PMID:23103169; 4 more
- VPS30: null, competitive growth, minimal medium, Relative fitness score: 0.851 PMID:18622397; null, homozygous diploid, competitive growth, rich medium (YPD) w/6% ethanol (ETH) PMID:23103169; null, homozygous diploid, competitive growth, synthetic oak exudate medium (OAK) PMID:23103169
- VPS33: null, homozygous diploid, competitive growth, YPD, Relative fitness score: 0.875 PMID:15716499
- VPS34: null, homozygous diploid, competitive growth, YPD, Relative fitness score: 0.85 PMID:15716499
- VPS35: null, competitive growth, minimal medium, Relative fitness score: 0.918 PMID:18622397; null, homozygous diploid, competitive growth, YPD PMID:23103169; null, homozygous diploid, competitive growth, glycerol medium (YPG) PMID:23103169; 3 more
- VPS36: null, homozygous diploid, competitive growth, YPD PMID:23103169; null, homozygous diploid, competitive growth, glycerol medium (YPG) PMID:23103169; null, homozygous diploid, competitive growth, rich medium (YPD) w/6% ethanol (ETH) PMID:23103169; 3 more
- VPS38: null, systematic mutation set, synthetic complete medium (SC) PMID:12140549; null, competitive growth, minimal medium, Relative fitness score: 0.853 PMID:18622397; null, homozygous diploid, competitive growth, rich medium (YPD) w/6% ethanol (ETH) PMID:23103169; 1 more
- VPS4: null, competitive growth, minimal medium, Relative fitness score: 0.614 PMID:18622397; null, homozygous diploid, competitive growth, YPD PMID:23103169; null, homozygous diploid, competitive growth, glycerol medium (YPG) PMID:23103169; 3 more
- VPS41: null, homozygous diploid, competitive growth, YPD, Relative fitness score: 0.949 PMID:15716499; null, homozygous diploid, competitive growth, YPD (16 h) PMID:16738548; null, homozygous diploid, competitive growth, YPD PMID:23103169; 4 more
- VPS45: null, homozygous diploid, competitive growth, YPD, Relative fitness score: 0.916 PMID:15716499; null, homozygous diploid, competitive growth, YPD PMID:23103169; null, homozygous diploid, competitive growth, glycerol medium (YPG) PMID:23103169; 3 more
- VPS5: null, systematic mutation set, synthetic medium (minimal +his/leu/ura medium) PMID:12140549; null, competitive growth, minimal medium, Relative fitness score: 0.819 PMID:18622397; null, homozygous diploid, competitive growth, YPD PMID:23103169; 3 more
- VPS51: null, homozygous diploid, competitive growth, YPD, Relative fitness score: 0.84 PMID:15716499; null, competitive growth, minimal medium, Relative fitness score: 0.641 PMID:18622397; null, homozygous diploid, competitive growth, YPD PMID:23103169; 4 more
- VPS52: null, systematic mutation set, alkaline conditions (pH 8) PMID:12140549; null, homozygous diploid, competitive growth, YPD, Relative fitness score: 0.908 PMID:15716499; null, homozygous diploid, competitive growth, YPD (16 h) PMID:16738548; 4 more
